Organism: Caenorhabditis elegans
Source: WormBase anatomy annotations

Genes expressed here (6):
- fkh-2 (Forkhead box protein fkh-2): WBPaper00004461
- hlh-1 (Myoblast determination protein 1 homolog): WBPaper00040986; WBPaper00031983
- hlh-2 (Helix-loop-helix protein hlh-2): WBPaper00002826
- hnd-1 (Hand transcription factor 1): WBPaper00006002
- pal-1 (Homeobox protein pal-1): WBPaper00040986; WBPaper00004499
- pes-1 (Forkhead box protein pes-1): WBPaper00040986; WBPaper00001926

Genes expressed here: WBPaper00040986 (24):
- F16B12.6 (DUF7747 domain-containing protein)
- nhr-2 (Nuclear hormone receptor family member nhr-2)
- hmg-11 (HMG)
- lin-26 (Transcription factor lin-26)
- pbrm-1 (Bromo domain-containing protein;HMG box domain-containing protein)
- lsy-27 (Zinc finger protein lsy-27)
- B0310.2 (C2H2-type domain-containing protein;Putative zinc finger protein B0310.2)
- ZK185.1 (C2H2-type domain-containing protein;Coiled-coil domain-containing protein 52)
- cdc-5L (Cell division cycle 5-like protein)
- nfyb-1 (Nuclear transcription factor Y subunit nfyb-1)
- nhr-49 (NR LBD domain-containing protein;Nuclear hormone receptor family member nhr-49)
- hmg-1.2 (High mobility group protein 1.2)
- saeg-2 (Suppressor of activated egl-4 protein 2)
- ceh-21 (Homeobox protein ceh-21)
- swsn-7 (ARID domain-containing protein;SWI/SNF chromatin remodeling complex subunit swsn-7)
- moe-3 (CCCH-type zinc finger protein moe-3)
- myrf-2 (Myelin regulatory factor homolog 2, N-terminal)
- ceh-41 (Homeobox domain-containing protein)
- sea-1 (T-box transcription factor 18)
- mml-1 (BHLH domain-containing protein;Protein WBSCR14 homolog)
- sma-9 (Transcription factor sma-9)
- tbx-11 (Putative T-box protein 11)
- lin-13 (Zinc finger protein lin-13)
- skr-8 (Skp1-related protein)

Structure: Dpa
embryonic cell
Identifier: WBbt:0006045
Parent terms: is a embryonic cell
